myeloid cell differentiation
Danio rerio, ZFIN single-gene phenotypes, by affected structure or process

The process in which a relatively unspecialized myeloid precursor cell acquires the specialized features of any cell of the myeloid leukocyte, megakaryocyte, thrombocyte, or erythrocyte lineages.

Identifier: GO:0030099
Parent terms: is a cell differentiation; part of hemopoiesis
Child terms with annotated genes: myeloid leukocyte differentiation (51); thrombocyte differentiation (5); erythrocyte differentiation (84); platelet formation (1); myeloid cell development (55)
Aspect: biological process

Genes whose perturbation gives this phenotype (10):
- tet2 (tet methylcytosine dioxygenase 2): (decreased process quality) tet2<hsi12/hsi12> ZDB-PUB-211001-3
- runx1 (RUNX family transcription factor 1): (process quality) runx1<hg1/hg1> ZDB-PUB-090204-17
- kdm6bb (lysine demethylase 6B b): (disrupted) WT + MO5-kdm6bb ZDB-PUB-180130-15
- g6pc3 (glucose-6-phosphatase catalytic subunit 3): (decreased occurrence) WT + MO1-g6pc3 ZDB-PUB-170624-8
- etsrp (ETS1-related protein): (disrupted) WT + MO1-etsrp + MO2-etsrp ZDB-PUB-080228-6
- sf3b1 (splicing factor 3b, subunit 1): (disrupted) WT + MO2-sf3b1 ZDB-PUB-160605-2; (disrupted) sf3b1<hi3394aTg/hi3394aTg> ZDB-PUB-160605-2
- ikzf1 (IKAROS family zinc finger 1 (Ikaros)): (increased process quality) ikzf1<fr105/fr105> ZDB-PUB-221211-5; (increased process quality) ikzf1<t24980/t24980> ZDB-PUB-221211-5
- tgfb1b (transforming growth factor, beta 1b): (decreased occurrence) tgfb1b<zf2126/zf2126> ZDB-PUB-170624-8
- pak4 (p21 protein (Cdc42/Rac)-activated kinase 4): (disrupted) EKW + MO3-pak4 + MO4-pak4 + MO5-pak4 ZDB-PUB-121012-22
- metap2b (methionyl aminopeptidase 2b): (process quality) WT + MO1-metap2b ZDB-PUB-111011-5

Further genes annotated to more specific terms (140):
- unm_sm294
- gon4lb (gon-4 like b)
- fgf1a (fibroblast growth factor 1a)
- unm_sm1427
- unm_sm1285
- unm_sm683
- birc5b (baculoviral IAP repeat containing 5b)
- sbds (SBDS ribosome maturation factor)
- rps29 (ribosomal protein S29)
- trim33 (tripartite motif containing 33)
- unm_sm1296
- bdh2 (3-hydroxybutyrate dehydrogenase 2)
- ak2 (adenylate kinase 2)
- arhgef3 (Rho guanine nucleotide exchange factor 3)
- rgs18 (regulator of G protein signaling 18)
- rpl27 (ribosomal protein L27)
- prpf8 (pre-mRNA processing factor 8)
- lpar3 (lysophosphatidic acid receptor 3)
- pld1a (phospholipase D1a)
- spi1b (Spi-1 proto-oncogene b)
- gata1a (GATA binding protein 1a)
- eif2b3 (eukaryotic translation initiation factor 2B subunit gamma)
- drll.3 (draculin-like, tandem duplicate 3)
- nbeal2 (neurobeachin-like 2)
- klf17 (KLF transcription factor 17)
- unm_sm1391
- unm_sm1288
- lmo4la (LIM domain only 4-like a)
- csrnp1a (cysteine and serine rich nuclear protein 1a)
- zfpm1 (zinc finger protein, FOG family member 1)
- smarca1 (SNF2 related chromatin remodeling ATPase 1)
- eif1axb (eukaryotic translation initiation factor 1A X-linked b)
- rraga (Ras-related GTP binding A)
- slc7a7 (solute carrier family 7 member 7)
- cebp1 (CCAAT/enhancer binding protein (C/EBP) 1)
- unm_sm280
- flvcr1 (FLVCR choline and heme transporter 1)
- unm_sm1272
- mnr
- nlrc3l (NLR family, CARD domain containing 3-like)
- vgll4b (vestigial-like family member 4b)
- rnf4 (ring finger protein 4)
- stag1a (STAG1 cohesin complex component a)
- drc9 (dynein regulatory complex subunit 9)
- tpma (alpha-tropomyosin)
- jmjd1cb (jumonji domain containing 1Cb)
- mims2 (mitochondrial inner membrane structural 2)
- kmt2a (lysine methyltransferase 2A)
- abcc5 (ATP binding cassette subfamily C member 5)
- rps27.1 (ribosomal protein S27, isoform 1)
- adnp2b (ADNP homeobox 2b)
- dre-mir-451a (microRNA 451a)
- smim1 (small integral membrane protein 1)
- unm_sm322
- unm_sm418
- irf2bp2a (interferon regulatory factor 2 binding protein 2a)
- rps14 (ribosomal protein S14)
- klf3 (KLF transcription factor 3)
- adnp2a (ADNP homeobox 2a)
- nelfb (negative elongation factor complex member B)
- unm_sm1304
- meis1b (Meis homeobox 1 b)
- smarcal1 (SWI/SNF related, matrix associated, actin dependent regulator of chromatin, subfamily a-like 1)
- unm_sm1262
- rbpms (RNA binding protein, mRNA processing factor)
- unm_sm1403
- ncoa4 (nuclear receptor coactivator 4)
- unm_sm86
- unm_sm625
- unm_sm1341
- rps19 (ribosomal protein S19)
- unm_sm1303
- unm_sm07
- cdan1 (codanin 1)
- alas1 (5'-aminolevulinate synthase 1)
- foxc1a (forkhead box C1a)
- unm_sm73
- cicb (capicua transcriptional repressor b)
- med12 (mediator complex subunit 12)
- unm_sm1038
- eaf1 (ELL associated factor 1)
- birc5a (baculoviral IAP repeat containing 5a)
- pdcd2 (programmed cell death 2)
- sparc (secreted protein, acidic, cysteine-rich (osteonectin))
- epb41b (erythrocyte membrane protein band 4.1b)
- naca (nascent polypeptide associated complex subunit alpha)
- rasa3 (RAS p21 protein activator 3)
- adnpb (activity dependent neuroprotector homeobox b)
- rnf145b (ring finger protein 145b)
- slc48a1b (solute carrier family 48 member 1b)
- plcg1 (phospholipase C, gamma 1)
- unm_sm1382
- hscb (HscB mitochondrial iron-sulfur cluster cochaperone)
- paw
- ptch2 (patched 2)
- chrac1 (chromatin accessibility complex subunit 1)
- unm_sm1480
- hsp70l (heat shock cognate 70-kd protein, like)
- unm_sm319
- unm_sm296
- unm_sm426
- klf6a (KLF transcription factor 6a)
- ints5 (integrator complex subunit 5)
- cdk9 (cyclin dependent kinase 9)
- csf3r (colony stimulating factor 3 receptor)
- unm_sm1258
- ak3 (adenylate kinase 3)
- adnpa (activity dependent neuroprotector homeobox a)
- unm_sm1216
- lamtor4 (late endosomal/lysosomal adaptor, MAPK and MTOR activator 4)
- smoc2 (SPARC related modular calcium binding 2)
- mpx (myeloid-specific peroxidase)
- unm_sm1383
- hif1al (hypoxia inducible factor 1 subunit alpha, like)
- unm_sm1402
- slc25a37 (solute carrier family 25 member 37)
- elavl1a (ELAV like RNA binding protein 1a)
- rpl11 (ribosomal protein L11)
- cebpa (CCAAT enhancer binding protein alpha)
- unm_sm1299
- gfi1aa (growth factor independent 1A transcription repressor a)
- mastl (microtubule associated serine/threonine kinase-like)
- npas4l (neuronal PAS domain protein 4 like)
- gba1 (glucosylceramidase beta 1)
- kdm1a (lysine demethylase 1a)
- nfil3 (nuclear factor, interleukin 3 regulated)
- etv7 (ETS variant transcription factor 7)
- ihha (Indian hedgehog signaling molecule a)
- unm_sm1266
- ago2 (argonaute RISC catalytic component 2)
- cbfa2t3 (CBFA2/RUNX1 partner transcriptional co-repressor 3)
- tnnt2a (troponin T type 2a (cardiac))
- csnk2b (casein kinase 2, beta polypeptide)
- sti
- jak2a (Janus kinase 2a)
- tfr1a (transferrin receptor 1a)
- camk4 (calcium/calmodulin dependent protein kinase IV)
- rpl18 (ribosomal protein L18)
- vhl (von Hippel-Lindau tumor suppressor)
- myb (MYB proto-oncogene, transcription factor)
